Organism: Candida albicans SC5314
Source: Candida Genome Database phenotype annotations

Genes whose perturbation gives this phenotype (2):
- TPK2 (cAMP-dependent protein kinase catalytic subunit): null, homozygous diploid, classical genetics PMID:16407097
- TPK1 (cAMP-dependent protein kinase catalytic subunit TPK1): null, homozygous diploid, classical genetics PMID:16407097

Phenotype: apoptosis: normal
An energy-dependent, programmed form of cell death that is characterized by phenotypic markers such as increased levels of reactive oxygen species (often detected via DHE staining), externalization of phosphatidylserine (measured by annexin V staining), and DNA fragmentation (detected using the TUNEL assay). Other processes observed during apoptosis include chromosome condensation and breakdown of mitochondria, including loss of membrane potential and release of cytochrome c. Cells undergoing apoptosis do not lose plasma membrane integrity (measured by propidium iodide staining) until late in the process.
